Disease: pleural tuberculosis
Species: Xenopus tropicalis
Database: Alliance of Genome Resources disease annotations
Description: An extrapulmonary tuberculosis that results in lymphocyte-predominant exudative pleural effusion, located in pleura. This results from an allergic response to tuberculoprotein causing the permeabiltity of the pleural vasculature to alter leading to a sub-pleural caseous focus rupture into the pleural sac.
Identifier: DOID:106
Synonyms: Pearly disease; pleural tuberculoses; tuberculosis of pleura; tuberculous pleurisy; tuberculous pleurisy in primary progressive tuberculosis; tuberculous pleuritis
Parent terms: is a extrapulmonary tuberculosis; is a allergic disease; is a pleural disease; is a Respiratory Tract Infections
Evidence codes: IEA electronic annotation

Associated genes (9):
- ada2 (adenosine deaminase 2): marker via orthology, IEA based on ADA2 (Hsa)
- il1b (interleukin 1 beta): implicated via orthology, IEA based on IL1B (Hsa)
- foxp3 (forkhead box P3): marker via orthology, IEA based on FOXP3 (Hsa)
- LOC105946938 (interleukin-1 beta-like): implicated via orthology, IEA based on IL1B (Hsa)
- ccr2 (chemokine (C-C motif) receptor 2): implicated via orthology, IEA based on CCR2 (Hsa) | marker via orthology, IEA based on CCR5 (Hsa)
- tnc (tenascin C): marker via orthology, IEA based on TNC (Hsa)
- ada (adenosine deaminase): marker via orthology, IEA based on ADA (Hsa)
- ada.2 (adenosine deaminase, gene 2): marker via orthology, IEA based on ADA (Hsa)
- mmp9.2 (matrix metallopeptidase 9 gene 2): marker via orthology, IEA based on MMP9 (Hsa)
